Organism: Mus musculus
Source: Mouse Genome Informatics, Mammalian Phenotype annotations of single-gene genotypes

Genes whose perturbation gives this phenotype (10):
- Alx4 (aristaless-like homeobox 4): Alx4<lst-J>/Alx4<lst-J> PMID:15728667
- Arid4a (AT-rich interaction domain 4A): Arid4a<m1Btlr>/Arid4a<m1Btlr> PMID:33905568; Arid4a<em1Btlr>/Arid4a<em1Btlr> PMID:33905568
- Chst12 (carbohydrate sulfotransferase 12): Chst12<m1Btlr>/Chst12<m1Btlr> PMID:33905568
- Dh (dominant hemimelia): Dh/Dh<+> PMID:14444358
- Duox2 (dual oxidase 2): Duox2<m1Btlr>/Duox2<m1Btlr> PMID:33905568; Duox2<em1Btlr>/Duox2<em1Btlr> PMID:33905568
- Kl (klotho): Kl<em1Btlr>/Kl<em1Btlr> PMID:33905568
- Lrrk1 (leucine-rich repeat kinase 1): Lrrk1<m1Btlr>/Lrrk1<m1Btlr> PMID:33905568
- Pappa (pregnancy-associated plasma protein A): Pappa<m1Btlr>/Pappa<m1Btlr> PMID:33905568
- Pitx1 (paired-like homeodomain transcription factor 1): Pitx1<tm1Jdr>/Pitx1<tm1Jdr> PMID:10101115
- Sox9 (SRY (sex determining region Y)-box 9): Sox9<tm1Crm>/Sox9<+> PMID:11371614

Further genes annotated to more specific terms (1):
Runx2

Phenotype: small pubis
reduced size of the forward portion of either of the hipbones, at the juncture forming the front arch of the pelvis
Identifier: MP:0004692
Parent terms: is a abnormal pubis morphology
Child terms with annotated genes: pubis hypoplasia (1)
